Organism: Canis lupus familiaris
Source: Gene Ontology annotations
Aspect: molecular function
Evidence codes: IEA electronic annotation

Genes annotated directly (1):
- IL12A (interleukin 12A): enables, IEA

GO term: interleukin-27 binding
Binding to interleukin-27.
Identifier: GO:0045513
Synonyms: IL-27 binding
Parent terms: is a interleukin-17 binding
